Organism: Danio rerio
Source: ZFIN single-gene phenotypes, by affected structure or process
Aspect: zebrafish anatomy

Genes whose perturbation gives this phenotype (26):
- appb (amyloid beta precursor protein b): (axon decreased length) rw0Tg + MO1-appb ZDB-PUB-120503-12; (axon decreased length) rw0Tg + MO3-appb ZDB-PUB-120503-12
- capn1a (calpain 1, (mu/I) large subunit a): (neuronal cell body mislocalised) rw0Tg + MO1-capn1a ZDB-PUB-160507-4
- celsr2 (cadherin, EGF LAG seven-pass G-type receptor 2): (mislocalised) celsr2<rw71/rw71> ZDB-PUB-061108-7; (mislocalised) celsr2<rw71/rw71> ZDB-PUB-050419-6
- cep55l (centrosomal protein 55 like): (spatial pattern) cep55l<uy25/uy25>; rw0Tg ZDB-PUB-190801-24; (decreased size) cep55l<uy25/uy25>; rw0Tg ZDB-PUB-190801-24; (disorganized) cep55l<uy25/uy25>; rw0Tg ZDB-PUB-190801-24
- chd7 (chromodomain helicase DNA binding protein 7): (has fewer parts of type motor neuron) AB + MO1-chd7 ZDB-PUB-120301-9
- cntn2 (contactin 2): (motor neuron mislocalised) rw0Tg + MO1-cntn2 ZDB-PUB-081121-15; (motor neuron mislocalised) WT + MO1-cntn2 ZDB-PUB-081121-15
- fntb (farnesyltransferase, CAAX box, subunit beta): (mislocalised anteriorly) rw0Tg + MO1-fntb ZDB-PUB-110518-43
- fzd3a (frizzled class receptor 3a): (mislocalised) fzd3a<rw689/rw689> ZDB-PUB-061108-7
- gli1 (GLI family zinc finger 1): (absent) gli1<te370a/te370a> ZDB-PUB-990525-4
- gli2a (GLI family zinc finger 2a): (mislocalised anteriorly) gli2a<ty17a/ty17a> ZDB-PUB-071210-37
- gli2b (GLI family zinc finger 2b): (mislocalised laterally) WT + MO1-gli2b ZDB-PUB-071210-37
- hdac1 (histone deacetylase 1): (morphology) WT + MO1-hdac1 ZDB-PUB-070827-25; (morphology) hdac1<b382/b382> ZDB-PUB-070827-25
- hmgcrb (3-hydroxy-3-methylglutaryl-CoA reductase b): (mislocalised anteriorly) hmgcrb<s617/s617>; rw0Tg ZDB-PUB-110518-43; (mislocalised anteriorly) rw0Tg + MO1-hmgcrb ZDB-PUB-110518-43
- hoxb1a (homeobox B1a): (motor neuron migration decreased process quality) hoxb1a<um191/+>; hoxb1a<um192/+> ZDB-PUB-140607-12; (accumulation rhombomere 4) hoxb1a<um191/+>; hoxb1a<um192/+> ZDB-PUB-140607-12
- hoxb1b (homeobox B1b): (motor neuron migration decreased process quality) hoxb1b<um197/um197> ZDB-PUB-140607-12
- lama1 (laminin subunit alpha 1): (motor neuron mislocalised) rw0Tg + MO1-lama1 ZDB-PUB-081121-15; (motor neuron mislocalised) lama1<uw1/uw1> ZDB-PUB-081121-15; (motor neuron mislocalised) lama1<b765/b765>; rw0Tg ZDB-PUB-081121-15
- lfng (LFNG O-fucosylpeptide 3-beta-N-acetylglucosaminyltransferase): (increased amount) WT + MO2-lfng ZDB-PUB-090629-29
- nhsl1b (NHS-like 1b): (cell migration arrested) rw0Tg + MO2-nhsl1b (AB) ZDB-PUB-140617-9; (accumulation rhombomere 4) nhsl1b<fh131/fh131>; rw0Tg ZDB-PUB-140617-9; (accumulation rhombomere 4) rw0Tg + MO1-nhsl1b (AB) ZDB-PUB-140617-9; 5 more
- olig2 (oligodendrocyte lineage transcription factor 2): (motor neuron mislocalised) rw0Tg + MO4-olig2 ZDB-PUB-120127-4
- pggt1b (protein geranylgeranyltransferase type I, beta subunit): (mislocalised anteriorly) rw0Tg + MO2-pggt1b ZDB-PUB-110518-43
- pknox1.1 (pbx/knotted 1 homeobox 1.1): (mislocalised) WT + MO2-pknox1.1 ZDB-PUB-040109-2
- prdm12b (PR domain containing 12b): (motor neuron mislocalised) um8Tg + MO1-prdm12b ZDB-PUB-140513-348
- prickle1b (prickle homolog 1b): (motor neuron mislocalised) WT + MO1-prickle1b + MO2-prickle1b ZDB-PUB-070806-13; (motor neuron displaced to rhombomere 4) prickle1b<fh122/fh122>; rw0Tg ZDB-PUB-150315-2; (motor neuron migration arrested) prickle1b<fh122/fh122>; rw0Tg ZDB-PUB-150315-2; 6 more
- rest (RE1-silencing transcription factor): (motor neuron circular) rest<sbu29/sbu29>; ch100Tg ZDB-PUB-150315-2; (motor neuron displaced to rhombomere 5) rw0Tg + MO1-rest + MO5-rest ZDB-PUB-150315-2; (motor neuron displaced to rhombomere 5) rest<sbu29/sbu29>; rw0Tg ZDB-PUB-150315-2; 14 more
- scrib (scribble planar cell polarity protein): (mislocalised) scrib<rw16/rw16> ZDB-PUB-050419-6
- vangl2 (VANGL planar cell polarity protein 2): (mislocalised) vangl2<rw75> ZDB-PUB-050419-6; (motor neuron mislocalised) rw0Tg + MO1-vangl2 ZDB-PUB-081121-15; (motor neuron mislocalised) vangl2<tc240/+>; rw0Tg ZDB-PUB-081121-15

Phenotype: facial nerve motor nucleus
Identifier: ZFA:0000206
Synonyms: facial motor nucleus; motor nucleus VII; nucleus motorius nervi facialis; nVII
Parent terms: is a hindbrain nucleus; part of medulla oblongata
